Organism: Homo sapiens
Source: ChEA3 tissue library, lymphatic
Content: genes co-expressed with the factor in samples of this tissue

Co-expressed genes (300):
SARS2, PUF60, SLC35A4, TBL3, CHMP1A, CIAPIN1, POLR2E, WDR18, COPZ1, MCRS1, ZNF668, TMED9, DPM2, YIF1B, TAGLN2, IDH3G, GPR137, CDIP1, MED29, APEX2, ARSA, BNIP1, NDUFS8, SF3B4, TMEM177,
MLST8, GFUS, PPIA, BABAM1, LYPLA2, CYB561D2, ATG4B, MRPL28, GGT1, LMAN2, DGCR6L, COMMD5, ACOT8, LRRC75B, GPR108, FBXW9, ELP5, POP7, FAM32A, DDX28, ELK1, TBCB, ECE2, IDH3B, BCKDK,
APEH, ZFPL1, DHPS, SLC39A3, ATP6AP1, HINT2, CDK5, CDK2AP2, PSMB1, CFL1, MPG, VPS28, NAPA, ALG3, TMEM222, ALG1, FLAD1, MRPS16, PSKH1, MLF2, FN3KRP, GSS, TMEM230, NHP2, APRT,
CDPF1, COX10, PEF1, MRPS26, ATP5F1B, GALT, MAD2L1BP, PTPA, KIF22, MVB12A, LRRC14, COA3, METTL13, TMEM53, UBE2L6, MPV17, FARSA, ZNHIT2, TOMM40L, PSMD8, DNASE2, HS1BP3, NDUFV1, MRPL43, RASSF7,
UBB, FDX2, B9D2, STXBP2, DDX49, SUPT5H, MRPL2, CTU2, PEX16, IFI35, DPH2, PYCR3, TADA3, DPP3, PPP1CA, KPTN, NSDHL, SDHB, COA4, NUDT16L1, SLC35B2, EXOSC5, CLPP, RFC2, MRPL12,
PCK2, HGH1, SLC66A1, HSD17B10, TUBG1, GPS1, MDH2, STRAP, MRPL34, CCDC51, ERCC1, SLC25A35, SHFL, IKBKG, POLR2G, SSNA1, CISD3, MVP, MRM1, EIPR1, APTX, BCKDHA, IRF9, FAHD1, RPA2,
APH1A, PPCDC, ECH1, PSMD13, BCS1L, RPUSD3, NELFE, PSMC3, PSMB6, SNRPB, AKR1B1, SPRYD3, G6PD, GGH, NOC4L, PIGO, ATG13, GALE, IMMT, ARMC6, VKORC1, PSMC5, GTF3C5, SLC25A20, ALG12,
TALDO1, FBXL9P, TIMM17B, NDUFA11, NDUFS2, JMJD4, CAPN1, MFNG, NPRL2, KATNB1, TMEM186, DHX58, FKBPL, BABAM2, BACC1, AC068533.7, TXN2, NTMT1, UBXN10, MRPL16, PSMC4, WDR83OS, EDEM2, ATP5MC2, PRKCSH,
SLC25A38, NAA20, TREX1, FIBP, POLD2, TSFM, C3orf18, MTHFS, NUCB1, PSMD4, TMEM198, TEDC2, BCAP31, ITPA, YIPF3, PRKAG1, RBM42, EMC6, RTN4R, SDHA, RBCK1, CUEDC2, SSR2, JAGN1, TRAF2,
URM1, METTL23, HSPBP1, SNRPC, MSTO2P, TYK2, MRPS18A, MRPS7, ARF5, PAQR6, OTUB1, COPE, LTAP1, HMGCL, NDUFB11, C10orf90, ZNF524, MRPS11, COQ8B, SIRT3, SNAPIN, MYL12A, RDM1, SLC25A11, NDUFA8,
YWHAQ, MRPL27, MIF, EEFSEC, CIAO2B, EXOSC4, TCTA, SNAPC2, MYD88, ACP1, C1orf53, MVD, TINF2, PSMB10, NDUFS3, STN1, YIF1A, EEF1AKMT1, AAAS, MRPL38, QTGAL, HACL2, NDUFB10, CA2, TIMM23,
DRG2, PARS2, STK16, MYDGF, MRPL58, PIAS3, NAXE, ERAL1, CPNE7, TIGD4, RPA1, ARAF, SNX17, USP5, TMEM79, GPAA1, BANF1, MRPL14, TTC31, ARF1, GPKOW, SHMT2, ARMC7, GHITM, PRDX2

Transcription factor: THAP8 (THAP domain containing 8)
